# MAL13 (transcription factor MAL13)

Organism: Saccharomyces cerevisiae
Source: TFLink, small-scale evidence

Targets (4):
- MAL11 (alpha-glucoside permease): northern blot,tag visualisation by fluorescence [Yeastract]; PMID 24170807, 27714848, 3025617
- MAL32 (alpha-glucosidase MAL32): tag visualisation by fluorescence [Yeastract]; PMID 27714848, 24170807
- MAL31 (maltose permease): tag visualisation by fluorescence [Yeastract]; PMID 27714848, 24170807
- MAL12 (alpha-glucosidase MAL12): northern blot,tag visualisation by fluorescence [Yeastract]; PMID 24170807, 27714848, 3025617
